pakt
Homo sapiens, Harmonizome dataset GeneRIF Biological Term Annotations

Set type: biological term
Association: gene-biological term associations from literature-supported statements describing functions of genes
Measurement: association by literature curation

Genes (64):
PTEN, BCL2L11, PKM, LPAR1, BRAF, NFKB1, VEGFA, TGFA, NRG1, TKTL1, FOXO3, MIRLET7B, PKIB, ERBB3, PKLR, ALCAM, SIRT1, GDF15, MTOR, MAPK3, NES, CDKN1B, XIAP, VHL, PPARG,
ERBB4, CTNNB1, ARRB2, ID1, MDM2, PARP1, SLC2A1, MAPK1, EGFR, MAPK9, FAM3A, NNMT, STAT3, EZR, ABCB1, IGF1R, STAT1, ILK, ERBB2, LUM, GSK3B, CDKN2A, AGTR1, HRAS, KDR,
BAD, TP53, RELA, HOXB7, CHI3L1, PIK3CA, HMGA2, PSMD10, MIRLET7G, PTGS2, ADGRE5, AKT1, AIF1, AKT2
